Organism: Mus musculus
Source: UniBind robust binding sites (part 1 of 5)
Method: ChIP-seq peaks with a well-placed motif match, within 1000 bases of a transcription start site; from most of the collection's experiments

Genes with a site, most supported first (13463):
Mrpl15, Rgs20, Atp6v1h, Rb1cc1, ENSMUSG00000090031, St18, Pcmtd1, Gm37629, ENSMUSG00000101571, Mybl1, Snord87, Snhg6, Cspp1, Arfgef1, Sulf1, Ncoa2, Tram1, Lactb2, Rpl7, Rdh10, Gm28095, Gm7568, Stau2, Ube2w, Gm38342,
Eloc, D030040B21Rik, Tmem70, Jph1, Gdap1, Mcm3, Efhc1, Gm36949, Rims1, Ppp1r14bl, Ogfrl1, Fam135a, Gm37580, Col9a1, Spata31e5, ENSMUSG00000101180, Phf3, Ptp4a1, Gm9458, Prim2, 1700001G17Rik, Rab23, Bag2, Zfp451, Dst,
Bend6, Imp4, Vma22, Ptpn18, ENSMUSG00000100280, Gm28419, Amer3, ENSMUSG00000045815, ENSMUSG00000104098, Gm37224, Arhgef4, Smim39, Plekhb2, 1110002O04Rik, Hs6st1, ENSMUSG00000102202, Neurl3, Arid5a, Kansl3, Fer1l5, Lman2l, Cnnm4, ENSMUSG00000106081, Cnnm3, Ankrd23,
Gm42417, Ankrd39, ENSMUSG00000087589, Fam178b, Actr1b, Zap70, Tmem131, Vwa3b, Inpp4a, ENSMUSG00000102231, Unc50, Coa5, Tsga10, Gm26805, Eif5b, Txndc9, Rev1, Aff3, ENSMUSG00000103531, Gm37821, Gm37265, Cnot11, Rnf149, ENSMUSG00000097083, Map4k4,
Il18r1, Gpr45, ENSMUSG00000041878, Tgfbrap1, AI597479, Fhl2, Nck2, Uxs1, Tpp2, Bivm, Ercc5, Gulp1, Gm23984, Wdr75, Slc39a10, Gm29325, Cavin2, Gm28055, Myo1b, Stat1, Gls, Nab1, Nemp2, Mfsd6, Inpp1,
Asnsd1, Gm28551, Asdurf, Stk17b, Gtf3c3, Gm17971, Hspd1, Hspe1, Mob4, Mars2, Satb2, ENSMUSG00000087022, 1700066M21Rik, 4930558J18Rik, Maip1, Tyw5, Gm17234, Kctd18, Aox1, Gm24548, Aox4, Aox2, Bzw1, Clk1, Ppil3,
Nif3l1, Ndufb3, Hycc2, Gm20257, Casp8, Stradb, Trak2, Tmem237, ENSMUSG00000097573, Als2, Gm37737, Fzd7, Gm973, Sumo1, Bmpr2, Fam117b, Nbeal1, Cyp20a1, Abi2, Raph1, ENSMUSG00000089546, Nrp2, Ino80d, Ino80dos, Eef1b2,
Ndufs1, ENSMUSG00000098850, Zdbf2, ENSMUSG00000087561, ENSMUSG00000092705, Adam23, Fastkd2, Mdh1b, Klf7, Creb1, Mettl21a, Gm28982, Fzd5, ENSMUSG00000102140, Idh1, Pikfyve, Pth2r, Gm5255, Map2, Unc80, Rpe, Kansl1l, Bard1, Atic, Fn1,
Apol7d, Mreg, ENSMUSG00000093843, Tmem169, Pecr, Igfbp5, Tns1, Rufy4, Cxcr2, Aamp, Pnkd, Gm37503, Gm29358, Tmbim1, Slc11a1, Ctdsp1, Vil1, Cnot9, Usp37, Zfp142, Bcs1l, Rnf25, Stk36, Ttll4, Cyp27a1,
Wnt10a, Gm16582, Cdk5r2, Fev, Mir375, Slc23a3, Cnppd1, Retreg2, Zfand2b, Abcb6, Gm29253, Ankzf1, Atg9a, Glb1l, Stk16, ENSMUSG00000099204, Tuba4a, Dnajb2, Gm28294, Ptprn, Resp18, Dnpep, Des, Speg, Gm15179,
Asic4, Chpf, Tmem198, Obsl1, Inha, Stk11ip, Slc4a3, Pax3, Rnf228, Sgpp2, ENSMUSG00000099364, Acsl3, Utp14b, Mrpl44, Fam124b, Cul3, Rhbdd1, ENSMUSG00000065055, Mff, ENSMUSG00000097564, Gm28942, Agfg1, ENSMUSG00000093782, Dner, Mir5126,
Trip12, Fbxo36, Slc16a14, Sp140l2, Sp140, Sp100, Gm17017, A630001G21Rik, Mir8096, Cab39, Itm2c, 4933407L21Rik, Psmd1, Armc9, B3gnt7, Gm28626, Nucleolin, ENSMUSG00000073627, ENSMUSG00000101328, Ptma, Pde6d, Cops7b, Dis3l2, Gm38010, Gm37447,
Alppl2, Alpi, Akp3, Gm29374, Prss56, Chrnd, Chrng, Eif4e2, Gigyf2, Snorc, Atg16l1, Sag, Dgkd, Gm19582, Hjurp, Gm29538, Gm38312, Agap1, Gm37297, ENSMUSG00000101662, LOC102637806, Asb18, Drc11, 4930434B07Rik, Mlph,
Rab17, Ramp1, Ube2f, Scly, Hes6, Per2, Ift54, ENSMUSG00000101705, Hdac4, Gm29099, Or6b2b, Or6b3, Or9s13, Cops9, Otos, Gpc1, ENSMUSG00000100781, Mir149, Dusp28, Rnpepl1, 5033417F24Rik, Gpr35, Aqp12, Kif1a, Gm28086,
Agxt, Mab21l4, Sned1, Mir6901, Pask, Ppp1r7, Hdlbp, Septin2, Sept2, Farp2, Stk25, Gm28536, Bok, Thap4, Atg4b, Ing5, D2hgdh, Pdcd1, Macir, Gm53038, Gin1, Ppip5k2, Pam, Gm20268, Relch,
Pign, Zcchc2, Gm7160, Phlpp1, Gm20753, Bcl2, Kdsr, Vps4b, Gm28281, Tsn, Clasp1, Tfcp2l1, Mir6346, Gli2, ENSMUSG00000101179, Ralb, Gm27184, Tmem185b, Epb41l5, Ptpn4, Sctr, Steap3, Insig2, Gm37174, ENSMUSG00000101791,
Ccdc93, Ddx18, Gm25771, Actr3, Slc35f5, Nckap5, Gm38026, Zranb3, R3hdm1, Mcm6, Dars1, Thsd7b, Gm37278, Yod1, Gm28857, Gm25549, Mapkapk2, Rassf5, Gm28914, Ikbke, ENSMUSG00000099959, Slc41a1, Nucks1, Slc45a3, Elk4,
ENSMUSG00000088779, Gm37120, Cdk18, Gm29629, Lemd1, Blacat1, Mir135b, Gm10188, F730311O21Rik, Tmcc2, Dstyk, Rbbp5, 6030442K20Rik, Cntn2, Mdm4, Gm29257, Pik3c2b, Ppp1r15b, Gm26616, Plekha6, Gm19461, Gm28040, Golt1a, Kiss1, Etnk2,
Sox13, Snrpe, Zbed6, Zc3h11a, Lax1, Gm37368, Atp2b4, ENSMUSG00000103166, Btg2, Chit1, Chi3l1, Mybph, Adora1, Myog, Ppfia4, Tmem183a, Adipor1, Rabif, ENSMUSG00000101955, Kdm5b, Syt2, Ptprv, Ptpn7, Arl8a, Gpr37l1,
Elf3, Rnpep, Timm17a, ENSMUSG00000087859, Shisa4, Nav1, Csrp1, Phlda3, Tnni1, Tnnt2, Ascl5, Cacna1s, Gm37759, Kif21b, Gm15850, Gm26568, Inava, ENSMUSG00000103594, Gm37552, Gpr25, Ddx59, 9230116N13Rik, Gm23534, Nek7, Lhx9,
Crb1, 4933436E23Rik, Zbtb41, Aspm, Gm37599, Cdc73, Uchl5, Ro60, Gm29170, Tpr, Odr4, Ivns1abp, ENSMUSG00000100954, Swt1, Trmt1l, Rnf2, ENSMUSG00000103238, Edem3, 2810414N06Rik, Gm28610, 1700025G04Rik, Tsen15, Colgalt2, Rgl1, Arpc5,
Ncf2, Smg7, Nmnat2, Lamc1, Gm25588, Dhx9, Gm6652, Rgs8, Glul, Teddm2, Mir8114, Gm25336, A830008E24Rik, Zfp648, Cacna1e, Gm29441, Gm9530, Ier5, Xpr1, Gm5532, Acbd6, Lhx4, Qsox1, Cep350, ENSMUSG00000102833,
Tor1aip1, Tor1aip2, Fam163a, Nphs2, Soat1, Abl2, Tor3a, Fam20b, Ralgps2, ENSMUSG00000101905, Tex35, ENSMUSG00000109913, Gm37578, ENSMUSG00000049881, Rasal2, Brinp2, Pappa2, Cop1, ENSMUSG00000103289, Gm37731, ENSMUSG00000073528, Cacybp, 4933417C20Rik, Gm38302, Gm37873,
Rabgap1l, Rc3h1, Zbtb37, Gas5, Cenpl, Dars2, Ankrd45, Gm5049, Suco, Dnm3, ENSMUSG00000066752, Vamp4, Myoc, Prrc2c, Gorab, Kifap3, Mettl18, Firrm, Slc19a2, Ccdc181, Atp1b1, Sft2d2, Tiprl, Gpr161, Mpc2,
Dcaf6, Mpzl1, ENSMUSG00000105249, Rcsd1, Creg1, Gm16565, ENSMUSG00000102363, Pou2f1, Tada1, ENSMUSG00000103400, Pogk, Fam78b, Gm16701, Gm37982, Mir6347, Tmco1, Aldh9a1, Mgst3, Ccdc190, Uap1, Gm37748, Uhmk1, 4930500M09Rik, Gm7694, Olfml2b,
Atf6, Dusp12, Gm26620, Fcgr4, Mpz, Nr1i3, Tomm40l, Fcer1g, Ndufs2, Adamts4, B4galt3, Ppox, Pfdn2, Nit1, Nectin4, Arhgap30, Usf1, Vangl2, Nhlh1, Pex19, Dcaf8, Casq1, Atp1a2, Kcnj9, Kcnj10,
Slamf9, Igsf9, Tagln2, ENSMUSG00000104351, Vsig8, 4933439K11Rik, Or10j27, Ackr1, Cadm3, Rgs7, Opn3, Chml, Exo1, Sdccag8, Cep170, Akt3, Adss2, Cox20, ENSMUSG00000086350, Hnrnpu, Drc8, Sccpdh, Cdc42bpa, ENSMUSG00000104520, Psen2,
Gm31728, Itpkb, ENSMUSG00000055676, Gm37033, Parp1, Lin9, Acbd3, Gm38293, H3f3a, H3f3aos, Sde2, Lefty2, Tmem63a, ENSMUSG00000085563, Ephx1, Nvl, Cnih4, Wdr26, Gm16547, Dnah14, ENSMUSG00000089429, Lbr, Gm5533, Enah, Srp9,
Gm17968, Degs1, Gm5706, Trp53bp2, ENSMUSG00000073482, Capn2, Gm8197, Susd4, Tlr5, Disp1, Aida, Brox, Mia3, Gm38108, Dusp10, 1700056E22Rik, Gm37223, Hlx, Mtarc2, Rab3gap2, Iars2, Gm37785, Bpnt1, Eprs1, ENSMUSG00000097261,
9630028B13Rik, Gm37272, Rrp15, ENSMUSG00000097784, Gm37896, Kctd3, Cenpf, Ptpn14, Gm38245, Smyd2, Gm29678, Rps6kc1, Angel2, Vash2, ENSMUSG00000097845, Flvcr1, Tatdn3, Nsl1, Batf3, Gm38161, Garin4, D730003I15Rik, Nenf, Pacc1, Ppp2r5a,
Gm37688, Ints7, Dtl, Slc30a1, 1700034H15Rik, Rd3, ENSMUSG00000097416, ENSMUSG00000102915, Traf5, Gm26879, Rcor3, Gm10516, Gm37055, Kcnh1, Hhat, A730013G03Rik, Sertad4, Syt14, Gm37103, Irf6, A130010J15Rik, Traf3ip3, G0s2, Lamb3, Camk1g,
Mir205, Mir205hg, Gm37783, Gm38036, A330023F24Rik, Gm16897, ENSMUSG00000103867, Cd46, ENSMUSG00000099208, Plekhg1, Gm16148, Mthfd1l, Akap12, Zbtb2, Rmnd1, Dcph1, Gm25694, Syne1, Fbxo5, Mtrf1l, Rgs17, Lrp11, Nup43, Lats1, Katna1,
Gm24726, Tab2, Samd5, Stxbp5, ENSMUSG00000112146, Shprh, Fbxo30, ENSMUSG00000097007, Epm2a, Stx11, Phactr2, Adat2, Pex3, ENSMUSG00000019865, Vta1, Heca, Abracl, Reps1, Ccdc28a, ENSMUSG00000096977, Nhsl1, Hebp2, Arfgef3, Gm32926, Tnfaip3,
Ifngr1, 9230106D20Rik, Il20ra, Pex7, Map3k5, ENSMUSG00000111447, Bclaf1, ENSMUSG00000069713, Pde7b, Ahi1, Gm48189, Myb, Gm2467, Sgk1, Raet1e, H60b, ENSMUSG00000097352, Raet1d, Tbpl1, LOC139637970, Gm47843, Rps12, Gm23130, Enpp1, Epb41l2,
Arhgap18, Rnf146, Gm30698, Gm48159, Rspo3, Cenpw, Ncoa7, Hey2, Rnf217, Gm47929, Zup1, Rwdd1, Gm48045, Dse, Tspyl1, Tspyl4, Frk, Hdac2, Marcks, ENSMUSG00000046463, Tube1, Fam229b, Gm31562, Gm16364, Rev3l,
Traf3ip2os1, Slc60a2b, ENSMUSG00000097890, Slc60a2a, Slc16a10, Gm47598, Amd1, Cdk19, ENSMUSG00000038491, Gm18671, Mettl24, Wasf1, Cdc40, Gpr6, Zbtb24, Mical1, Smpd2, Ppil6, 5730435O14Rik, Armc2, 1700016J18Rik, Foxo3, ENSMUSG00000088165, ENSMUSG00000081873, Afg1l,
Snx3, Ostm1, Sec63, Gm26464, Pdss2, Rps19-ps11, ENSMUSG00000111368, Mtres1, Cd24a, ENSMUSG00000111377, ENSMUSG00000091358, Gm18669, ENSMUSG00000098642, Prep, Gm26016, Popdc3, Gm15934, Popdc1, Hace1, Gm47379, Gm48131, Dcbld1, Nus1, Cep85l, Gm47641,
ENSMUSG00000056219, Gm20597, Gm47738, Asf1a, Mcm9, Tbc1d32, Serinc1, ENSMUSG00000093552, Smpdl3a, LOC100504180, Duxf3, Duxf4, Gcc2, Lims1, Ranbp2, Ccdc138, Gm23223, Septin10, Sowahc, P4ha1, Mcu, ENSMUSG00000071280, Micu1, Dnajb12, Ddit4,
Spock2, Chst3, Vsir, Cdh23, Slc29a3, ENSMUSG00000112592, Unc5b, Gm36750, ENSMUSG00000093573, Pcbd1, Sgpl1, Tbata, Adamts14, Prf1, Rpl27a-ps1, Gm48074, Pald1, Gm47595, Gm28447, Sar1a, ENSMUSG00000112581, Tysnd1, Aifm2, Neurog3, Mir7662,
Tspan15, Hk1, Supv3l1, 4930507D05Rik, Vps26a, Kifbp, ENSMUSG00000105203, Ddx21, Gm47257, Ddx50, ENSMUSG00000112901, Stox1, Ccar1, Rufy2, Hnrnph3, Pbld1, Herc4, ENSMUSG00000045391, Sirt1, Reep3, Nrbf2, Egr2, Zfp365, Rtkn2, Arid5b,
Cabcoco1, Gm40685, Cdk1, Ank3, Ccdc6, Slc16a9, Fam13c, Gm33979, ENSMUSG00000112566, Tfam, Cisd1, Ipmk, Gnaz, Rsph14, Gm40692, Rab36, Bcr, Specc1l, Adora2a, Gm5779, ENSMUSG00000084622, Snrpd3, Gucd1, Lrrc75b, Ggt1,
Ggt5, ENSMUSG00000055872, Susd2, Ddt, Gstt3, Gm20441, Gstt1, Gstt2, Smarcb1, Mmp11, Chchd10, Gm867, Vpreb3, Zfp280b, Prmt2, S100b, Dip2a, 1700094J05Rik, Pcnt, 2610028H24Rik, Lss, Ftcd, Col6a2, Col6a1, Gm48276,
Pcbp3, Slc19a1, Col18a1, Pofut2, Gm10941, Adarb1, ENSMUSG00000112818, Pttg1ip, Sumo3, Gm49325, Ube2g2, Tspear, Krtap10-28, Krtap12-20, ENSMUSG00000112864, Gm48178, Krtap10-34, Krtap10-27, Krtap10-4, Krtap10-10, Krtap10-31, Lrrc3, Gm22394, Cfap410, Dnmt3l,
ENSMUSG00000112662, Gatd3a, Trappc10, Agpat3, Gm47992, ENSMUSG00000112641, Cstb, Mir6410, Mir6908, Pdxk, ENSMUSG00000112623, ENSMUSG00000055704, Hacl2, Syde1, ENSMUSG00000112021, Slc1a6, 2610008E11Rik, Plpp2, Mier2, Spmap2, C2cd4c, Cimap1d, Tpgs1, Cdc34, Bsg,
Gm25794, Hcn2, Fgf22, Rnf126, Fstl3, Gm48495, Misp, Ptbp1, E130317F20Rik, Gm17134, Mir6910, Plppr3, Prtn3, Elane, Med16, ENSMUSG00000095023, Gm26602, Kiss1r, R3hdm4, Arid3a, Wdr18, Tmem259, ENSMUSG00000095615, Cnn2, Abca7,
Arhgap45, Polr2e, Gpx4, Sbno2, Stk11, Cbarp, Atp5f1d, Midn, Cirbp, Fam174c, Efna2, Pwwp3a, Gamt, Dazap1, Gm15122, Rps15, Apc2, Pcsk4, Reep6, Adamtsl5, ENSMUSG00000084658, Mex3d, Mbd3, Tcf3, ENSMUSG00000089228,
Onecut3, Atp8b3, Rexo1, Klf16, Adat3, Scamp4, Mir6912, Mknk2, Mob3a, Izumo4, Ap3d1, Dot1l, Sf3a2, Plekhj1, Amh, Jsrp1, Oaz1, Lingo3, Sppl2b, Lsm7, Timm13, Lmnb2, ENSMUSG00000083808, Gng7, Slc39a3,
Sgta, Thop1, Map2k2, Zbtb7a, Pias4, Dapk3, ENSMUSG00000053603, Nmrk2, Atcay, Zfr2, Matk, Apba3, Mrpl54, Mir3057, Tjp3, Pip5k1c, ENSMUSG00000090230, Tbxa2r, Gipc3, Hmg20b, Mfsd12, Tektip1, Fzr1, Dohh, Mir6913,
Gm48551, Smim44, Smim24, Gm16104, Nfic, Celf5, Ncln, S1pr4, Gm47697, Gna11, Tle2, Gm15917, Tle6, Sirt6, BC024063, Gm4924, Uqcc6, Tdg, Hcfc2, Nfyb, Chst11, Slc41a2, Washc4, Appl2, 1500009L16Rik,
Nuak1, Gm47962, Ckap4, Tcp11l2, Ric8b, Fhl4, Tmem263, Cry1, Prdm4, Fbxo7, ENSMUSG00000097692, Syn3, Hsp90b1, ENSMUSG00000092686, ENSMUSG00000054027, Gm16270, Gm16280, Gm16271, 1700113H08Rik, Washc3, Gnptab, Sycp3, Chpt1, Ano4, Nr1h4,
Slc17a8, Scyl2, 1500026H17Rik, Bltp3b, Anks1b, Tmpo, Nedd1, Cfap54, Cdk17, Elk3, Mir7688, Lta4h, Usp44, Fgd6, Vezt, Gm49628, Nr2c1, Ndufa12, Tmcc3, Cep83, Cep83os, Plxnc1, Cradd, Socs2, 5730420D15Rik,
Mrpl42, Ube2n, Nudt4, Eea1, Gm48505, Atp2b1, Poc1b, Galnt4, Gm48768, Dusp6, Slc6a15, Gm22945, Tmtc2, Gm15663, Ppp1r12a, Syt1, Nav3, E2f7, Csrp2, Zdhhc17, Gm48851, Osbpl8, Bbs10, Nap1l1, Phlda1,
4933440J02Rik, ENSMUSG00000112430, Caps2, Kcnc2, Atxn7l3b, ENSMUSG00000097185, Tbc1d15, Rab21, ENSMUSG00000112301, Tmem19, Zfc3h1, Lgr5, ENSMUSG00000112099, Ptprr, Taf7l2, Ptprb, Kcnmb4, Kcnmb4os2, Cnot2, Gm31593, Rab3ip, ENSMUSG00000112627, Cct2, Frs2, Yeats4,
Gm48772, Cpsf6, Mdm2, Rap1b, Cdc5lrt3-ps, Dyrk2, ENSMUSG00000112683, Grip1, Grip1os3, Gm48115, Msrb3, ENSMUSG00000086522, Gns, Gm48591, Rassf3, ENSMUSG00000111926, Tbk1, D930020B18Rik, Kics2, Gm48804, Rxylt1, Ppm1h, Mir8104, Usp15, ENSMUSG00000099088,
Gm4129, Tafa2, 4930484H19Rik, Atp23, Gm30539, Gm47972, Ctdsp2, Mir546, Mettl1, Eef1akmt3, Marchf9, Cdk4, Tspan31, Agap2, Gm23664, B4galnt1, Slc26a10, Arhgef25, Dtx3, F420014N23Rik, Pip4k2c, Kif5a, Dctn2, Mbd6, ENSMUSG00000092593,
Ddit3, ENSMUSG00000092384, LOC139637967, Mars1, Arhgap9, Gli1, Inhbc, R3hdm2, Stac3, Coxfa4l2, Shmt2, Nxph4, ENSMUSG00000086499, Lrp1, Stat6, Nab2, ENSMUSG00000040195, ENSMUSG00000087163, Tac2, Zbtb39, Naca, Ptges3, Atp5f1b, Snord59a, ENSMUSG00000111947,
Baz2a, Rbms2, Gls2, Mip, Apof, Stat2, Pan2, Cnpy2, Cs, Coq10a, Ankrd52, ENSMUSG00000088393, Mir6915, Gm17201, Slc39a5, Nabp2, Rnf41, Smarcc2, Mir8105, Myl6, Mir6916, Esyt1, Gm29585, Zc3h10, Rpl41,
Pa2g4, Erbb3, Ikzf4, Gm26876, Suox, Cdk2, Dgka, Gm47093, Dnajc14, Ormdl2, Sarnp, Bloc1s1, Tmt1b, Gm31793, ENSMUSG00000093816, Ftl1-ps2, Pisd-ps1, Eif4enif1, Pik3ip1, Gm12592, Limk2, Rnf185, 8430429K09Rik, Pla2g3, Selenom,
Smtn, ENSMUSG00000087291, Morc2a, Tug1, Osbp2, Tcn2, Gal3st1, Sec14l4, Sec14l3, Gm11955, Sec14l2, Rnf215, Sf3a1, Ccdc157, Castor1, Osm, Lif, Gm11959, ENSMUSG00000065627, Mtmr3, Gm11032, Zmat5, Uqcr10, Nf2, Thoc5,
Nefh, Ap1b1, Rasl10a, Gas2l1, Ewsr1, Rhbdd3, Emid1, Kremen1, Znrf3, Xbp1, Ccdc117, Mrps24, Urgcp, Ube2d-ps, Dbnl, Polm, Aebp1, Pold2, Gck, Gm11967, Ykt6, Camk2b, Nudcd3, A730071L15Rik, Npc1l1,
Tmed4, Ogdh, Zmiz2, Ppia, H2az2, Snora9, Snhg15, Ccm2, Gm24000, Nacad, Tbrg4, Wap, Gm11978, Gm11976, Gm11981, Igfbp1, Upp1, ENSMUSG00000073145, Fignl1, 1700042O10Rik, ENSMUSG00000083925, Sec61g, Fbxo48, Eldr, Ppp3r1,
Pno1, Dnaaf10, Meis1, ENSMUSG00000086911, ENSMUSG00000081820, Spred2, Actr2, ENSMUSG00000085035, Gm26253, Rab1a, Cep68, Gm12034, Sertad2, Aftph, Lgalsl, Gm12037, Gm22807, ENSMUSG00000082157, Peli1, Vps54, Ugp2, Gm12043, Wdpcp, Mdh1, Otx1,
Gm12052, Cct4, ENSMUSG00000085665, Gm24398, Xpo1, Usp34, Ahsa2, 1700030C12Rik, Gm47279, Sanbr, Pus10, Pex13, Rel, ENSMUSG00000104783, ENSMUSG00000055010, ENSMUSG00000085167, 4930538E20Rik, Gm12066, Pnpt1, Cfap36, Prorsd1, ENSMUSG00000085165, Mtif2, Rtn4, Sptbn1,
Gm8098, Cimip6, Psme4, Asb3, Gpr75, Erlec1, Stc2, 4930524B15Rik, Mpg, Nprl3, Hba-a1, Sh3pxd2b, Ubtd2, Fbxw11, Gm12111, Rpsa-ps4, Fgf18, Npm1, Tlx3, Gm12116, Ranbp17, ENSMUSG00000073052, Kcnip1, Lcp2, 4930469K13Rik,
Foxi1, Dock2, Spdl1, Mir218-2, Pank3, Fbll1, Wwc1, Mat2b, Nudcd2, Hmmr, Ccng1, Slu7, C1qtnf2, Ccnjl, ENSMUSG00000082614, Adra1b, Gm12153, Rnf145, Lsm11, Thg1l, Adam19, Gm16034, Nipal4, Mir7239, Cyfip2,
Trim41, Trim7, Cdk2ap1rt, Irgm1, Gm12185, Tgtp2, Or2o1, Zfp62, Mgat1, Gfpt2, Mapk9, Gm12194, Tbc1d9b, Gm12195, Sqstm1, Mgat4b, Mir6919, Canx, Hnrnph1, Rufy1, Adamts2, ENSMUSG00000085564, Gm12199, Zfp354c, Zfp879,
Gm12660, Prop1, Or1ad6, Zfp354a, Clk4, Msantd5l, Col23a1, Phykpl, Hnrnpab, Nhp2, Rmnd5b, N4bp3, D930048N14Rik, Trappc2b, Sec24a, Sar1b, Jade2, Xtbd1, Ube2b, Gm12204, Cdkl3, Ppp2ca, ENSMUSG00000093006, Tcf7, Vdac1,
9530068E07Rik, Fstl4, Hspa4, Aff4, ENSMUSG00000049427, Septin8, Kif3a, A430108G06Rik, Il4, Rad50, Mir7671, Irf1, Gm17334, Slc22a5, ENSMUSG00000082380, Slc22a4, P4ha2, Csf2, Acsl6, Meikin, Fnip1, Rapgef6, Cdc42se2, Lyrm7os, Lyrm7,
Hint1, ENSMUSG00000082180, Tnip1, Anxa6, Ccdc69, Slc36a2, Slc36a1os, Slc36a1, Fat2, Sparc, Atox1, G3bp1, ENSMUSG00000086460, Mfap3, Fam114a2, ENSMUSG00000086933, ENSMUSG00000065806, Sap30l, 2010001A14Rik, ENSMUSG00000084223, Gm12249, Larp1, Gm12247, Cnot8, Gemin5,
Irgm2, Igtp, Gm5038, Zfp672, ENSMUSG00000087347, Sh3bp5l, Lypd8, Trim58, Cfap144, Gm12258, 2810021J22Rik, Zfp39, ENSMUSG00000086063, Rnf187, Trim17, H2ac25, H2bc26, ENSMUSG00000106175, Trim11, 2310058D17Rik, ENSMUSG00000072902, Obscn, Iba57, Gjc2, 2310033P09Rik,
ENSMUSG00000072898, Arf1, ENSMUSG00000093572, Gm15755, Prss38, Snap47, Jmjd4, Zkscan17, 4933439C10Rik, Pld6, Cops3, Nt5m, ENSMUSG00000085551, Med9, Med9os, Rasd1, Pemt, Rai1, 4930412M03Rik, Srebf1, Tom1l2, Myo15a, Alkbh5, Llgl1, Flii,
Mief2, Mir5100, Top3a, Smcr8, Tmem11, Natd1, Map2k3, Map2k3os, Kcnj12, Aldh3a1, Aldh3a2, Slc47a1, Gm45605, Mfap4, Mapk7, Ulk2, Akap10, ENSMUSG00000083212, Ncor1, Cenpv, Ubb, ENSMUSG00000087120, Trpv2, Lrrc75a, Mmgt2,
Zfp287, Trim16, Tvp23b, ENSMUSG00000086677, Pmp22, Gm12288, Cox10, ENSMUSG00000087497, Elac2, Map2k4, Pirt, Tmem220, Gas7, Glp2r, Usp43, ENSMUSG00000055134, Stx8, Cfap52, C78197, Mir6406, Gm12305, Ccdc42, Ccdc42os, Myh10, Ndel1,
Rpl26, Arhgef15, Ctc1, Borcs6, ENSMUSG00000072809, Tmem107, Vamp2, Per1, Hes7, 9130213A22Rik, Aloxe3, Kcnab3, Rnf227, Gm22442, Tmem88, Kdm6bos, Kdm6b, Efnb3, Wrap53, Atp1b2, Sat2, Fxr2, Eif4a1, Senp3, Tnfsf13os,
Tnfsf13, Tnfsfm13, Tnfsf12, Slc35g3, Zbtb4, Chrnb1, Fgf11, Tmem102, Spem3, Spem1, Nlgn2, Tmem256, Plscr3, Tmem95, Kctd11, 2810408A11Rik, Neurl4, Gps2, Eif5a, Ybx2, Slc2a4, ENSMUSG00000084251, Ctdnep1, Elp5, ENSMUSG00000105100,
Phf23, Mir324, Acadvl, Dlg4, Asgr1, Mgl2, Slc16a11, Slc16a13, Mir195a, Mir497b, Mir497, Bacc1, Gm21988, Rnasek, Alox12, Alox15, Pelp1, Arrb2, Med11, Vmo1, Gltpd2, Psmb6, Gm40193, Pld2, ENSMUSG00000072768,
Mink1, Gm12315, Slc25a11, Rnf167, Gm12319, Eno3, Spag7, Camta2, Kif1c, Inca1, Zfp3, Rabep1, Rpain, Nup88, Derl2, Mis12, Smim48, Nlrp1a, Nlrp1c-ps, ENSMUSG00000085528, Pimreg, Pitpnm3, Txndc17, 4933427D14Rik, Gm57849,
Med31, 4930563E22Rik, Tekt1, Smtnl2, Mybbp1a, Spns3, Gm12712, Ube2g1, Zzef1, Cyb5d2, ENSMUSG00000105756, Atp2a3, P2rx1, Camkk1, 4732414G09Rik, Ncbp3, Itgae, Haspin, Tax1bp3, Emc6, Ctns, Shpk, Trpv1, Aspa, Gm49340,
Spata22, Rap1gap2, Ccdc92b, Cluh, Pafah1b1, Mnt, Sgsm2, Srr, Smg6, 1700016P03Rik, Ovca2, Dph1, Rtn4rl1, Serpinf1, Wdr81, Mir22hg, Tlcd2, Rilp, Scarf1, Slc43a2, Mir3971, Pitpna, Inpp5k, Myo1c, Crk,
Ywhae, ENSMUSG00000087059, Rph3al, Rflnb, Tlcd3a, Dbil5, Gemin4, Nxn, Timm22, Abr, Gm12341, Trarg1, Gosr1, Cpd, Blmh, Nsrp1, Mir423, Ssh2, Coro6, Git1, Trp53i13, Abhd15, Taok1, Gm12733, ENSMUSG00000081924,
Myo18a, Pipox, Phf12, Dhrs13, Dhrs13os, Flot2, Mir144, Fam222b, Tlcd1, Mir7653, Rab34, Supt6, Sdf2, Bltp2, Rskr, Aldoc, Pigs, Unc119, Foxn1, Slc13a2os, Slc46a1, Sebox, Poldip2, Vma12, Tmem97,
Nlk, Ccnq, Lyrm9, Nos2, ENSMUSG00000085941, Ksr1, Wsb1, Nf1, ENSMUSG00000084969, Mir193a, ENSMUSG00000086474, Suz12, Crlf3, Atad5, Rhot1, Rhbdl3, 5730455P16Rik, Psmd11, Cdk5r1, Lig3, Gm11423, Rffl, Rad51d, Fndc8, Nle1,
Slfn5, ENSMUSG00000082726, Slfn2, Ap2b1, Rasl10b, Gas2l2, Heatr6, Hnf1b, Ddx52, Synrg, Dusp14, Acaca, Aatf, Lhx1, Lhx1os, Mrm1, Dhrs11, 4930502E09Rik, Ggnbp2, Myo19, Pigw, Znhit3, Usp32, Appbp2, Appbp2os,
Ppm1d, Bcas3, Bcas3os1, Mir5110, Bcas3os2, ENSMUSG00000089508, Tbx2, 2610027K06Rik, ENSMUSG00000069785, Tbx4, Brip1, Brip1os, Ints2, Med13, Rnft1, Tubd1, Rps6kb1, Cltc, Dhx40, Gdpd1, Smg8, Ska2, Prr11, Trim37, Gm11491,
Ppm1e, Rad51c, Tex14, Gm11489, Septin4, Mtmr4, Supt4a, ENSMUSG00000084796, Mir142b, Mir142, Tspoap1, Mpo, Mks1, Dynll2, Srsf1, Gm11508, Vezf1, ENSMUSG00000018378, Mrps23, ENSMUSG00000108634, Msi2, C030037D09Rik, Akap1, Scpep1, Coil,
2210409E12Rik, Trim25, Dgke, Pctp, Mmd, Hlf, Tom1l1, Utp18, Mbtd1, Nme2, Spag9, B230206L02Rik, Tob1, Wfikkn2, Luc7l3, Ankrd40, Cacna1g, Epn3, Acsf2, Lrrc59, Tmem92, H1f9, Sgca, Ppp1r9b, Samd14,
Gm11513, Pdk2, Itga3, Dlx4, ENSMUSG00000085992, Tac4, Fam117a, Gm11521, Slc35b1, Gm29477, Nxph3, Ngfr, ENSMUSG00000084856, Zfp652, Zfp652os, Phospho1, Abi3, Gngt2, Gip, Snf8, Ube2z, Hoxb13, Hoxb9, Hoxb7, Hoxb4,
Hoxb3, Snx11, Nfe2l1, Copz2, Mir152, ENSMUSG00000087117, Prr15l, Pnpo, Sp2, Gm11532, Scrn2, Mrpl10, Lrrc46, Osbpl7, Gm11574, Gm11572, Mir7235, Tbkbp1, Kpnb1, Npepps, Gm11592, Gpr179, Socs7, Arhgap23, ENSMUSG00000047988,
Gm11611, Srcin1, 2410003L11Rik, ENSMUSG00000085586, ENSMUSG00000093004, Mllt6, Mir6927, Cisd3, Pcgf2, Psmb3, Pip4k2b, Mir8102, Cwc25, Snora21, Rpl23, Lasp1, B230217C12Rik, Fbxo47, Gm11630, Plxdc1, Arl5c, Cacnb1, Gm11629, Rpl19, Stac2,
Fbxl20, Med1, Cdk12, Neurod2, Ppp1r1b, Stard3, 1700003D09Rik, Tcap, Pnmt, Erbb2, Mien1, Gm12352, Grb7, Ormdl3, Lrrc3c, Gsdma, Psmd3, ENSMUSG00000085955, Csf3, Thra, Nr1d1, Msl1, Gm12359, Casc3, Rapgefl1,
Wipf2, Rara, ENSMUSG00000064491, Gjd3, Top2a, Igfbp4, Tns4, Ccr7, Smarce1, Krt24, ENSMUSG00000083666, Krt26, Krtap2-22, Krt36, Gm12347, Krt15, Krt19, Krt17, ENSMUSG00000086163, ENSMUSG00000087265, Eif1, Gast, ENSMUSG00000091478, Jup, P3h4,
Klhl11, Cnp, Dnajc7, Nkiras2, Gm44544, Zfp385c, ENSMUSG00000085604, Dhx58, Kat2a, Rab5c, Ghdc, Stat5b, Stat5a, Stat3, Cavin1, Atp6v0a1, Naglu, Coasy, Mlx, Psmc3ip, Retreg3, Tubg1, Tubg2, Plekhh3, Ccr10,
Cntnap1, Ezh1, Ramp2, Vps25, Wnk4, Coa3, Becn1, Psme3, Gm11618, Aarsd1, Rundc1, Gm27029, Ptges3l, ENSMUSG00000086347, Vat1, Rnd2, Tmem106a, ENSMUSG00000065767, Rdm1, ENSMUSG00000064702, Dhx8, Etv4, Meox1, 4930417O22Rik, Sost,
Dusp3, Cfap97d1, Mpp3, Mpp2, Ppy, Nags, ENSMUSG00000087339, Lsm12, G6pc3, Hdac5, Mir8101, Hrob, Asb16, Tmub2, Atxn7l3, Ubtf, Slc4a1, Rundc3a, Slc25a39, Grn, Gpatch8, Gm11627, Fzd2, ENSMUSG00000086283, Adam11,
Eftud2, Dnaaf19, Fam187a, Gfap, Kif18b, C1ql1, 2410004I01Rik, Nmt1, Hexim1, Hexim2, Fmnl1, Efcab15, Map3k14, ENSMUSG00000078635, Arhgap27, Arhgap27os3, ENSMUSG00000085733, Plekhm1, Gm11643, Lyzl6, Gosr2, C130046K22Rik, Wnt3, Arf2, Sppl2c,
Mapt, Gm11659, Kansl1, Myl4, Itgb3, Mettl2, Tlk2, LOC115487808, Tanc2, Cyb561, Gm9910, Ace, Dcaf7, Limd2, ENSMUSG00000075480, Strada, Ddx42, Ccdc47, Smarcd2, Gh, Cd79b, Prr29, Icam2, Ern1, Snord104,
Gm22711, ENSMUSG00000105884, Pecam1, Milr1, Ddx5, Cep95, Smurf2, ENSMUSG00000099125, Kpna2, Bptf, Gm11715, Nol11, Psmd12, Helz, ENSMUSG00000059706, Cacng4, ENSMUSG00000087184, Prkca, Axin2, Gm11670, Gna13, Gm11696, Amz2, Arsg, Slc16a6,
Wipi1, ENSMUSG00000086733, Prkar1a, Fam20a, Abca5, ENSMUSG00000087259, 4732490B19Rik, ENSMUSG00000078251, Slc39a11, Sstr2, Cog1, Mtnap1, Vcf1, Cpsf4l, 1700092K14Rik, ENSMUSG00000085844, Ttyh2, Btbd17, Rab37, Nherf1, Nat9, Slc38a12, Grin2c, Otop2, Ush1g,
Hid1, Cdr2l, Mrpl58, Kctd2, Atp5pd, Armc7, Nt5c, Jpt1, Sumo2, Nup85, Mif4gd, Slc25a19, Grb2, Gm23699, Tmem94, Mir5621, Tsen54, Caskin2, Llgl2, Myo15b, Smim5, Itgb4, Galk1, Unk, Wbp2,
Trim65, Mrpl38, Acox1, Ten1, Evpl, Srp68, Zacn-ps, Exoc7, ENSMUSG00000064588, Foxj1, Rnf157, Ubald2, Qrich2, Gm11739, Sphk1, Sphkos, Ube2o, Rhbdf2, Prcd, St6galnac2, Mxra7, ENSMUSG00000098792, Jmjd6, Mettl23, Mfsd11,
Srsf2, Mgat5b, Snhg20, ENSMUSG00000088529, Mir6516, Septin9, Gm16045, Gm11729, Gm34418, Gm11734, Tnrc6c, Tmc6, Tmc8, 6030468B19Rik, Syngr2, Gm20708, Afmid, Tk1, Tmem235, ENSMUSG00000085434, Gm11726, Socs3, Pgs1, Gm11738, Cyth1,
Cep295nl, Timp2, Cant1, Gm11747, Engase, ENSMUSG00000077065, Rbfox3, Enpp7, Cbx2, Cbx8, Cbx4, ENSMUSG00000086547, Ccdc40, Tbc1d16, Gaa, Eif4a3, Card14, Mir1932, Endov, A930037H05Rik, Nptx1, Gm11762, Chmp6, Aatk, Gm47846,
ENSMUSG00000093075, Cep131, Tepsin, Ndufaf8, Slc38a10, Reno1, Gm11770, ENSMUSG00000043993, Bahcc1, ENSMUSG00000104657, 0610009L18Rik, Actg1, Fscn2, Faap100, Nploc4, Oxld1, Ccdc137, Slc25a10, ENSMUSG00000086929, P4hb, Arhgdia, ENSMUSG00000102881, Alyref, Anapc11, Pcyt2,
Sirt7, Mir6936, Mafg, ENSMUSG00000053613, Notum, Aspscr1, Gm17178, Cenpx, Lrrc45, Dcxr, Hmga1b, Gm11771, Gps1, Rfng, Fasn, Gm11773, Slc16a3, Csnk1d, Gm11774, Tex19.2, Tex19.1, Ogfod3, Hexd, Cybc1, Foxk2,
Rab40b, Fn3krp, Qtgal, Metrnl, Gm18774, Rab10, Kif3c, Asxl2, 1110002L01Rik, Dtnb, Dnmt3a, Efr3b, Dnajc27, Adcy3, ENSMUSG00000111916, Ncoa1, Gm31938, Itsn2, Gm3625, Fam228a, Pfn4, Fam228b, Sf3b6, Fkbp1b, Mfsd2b,
Ubxn2a, Atad2b, Klhl29, ENSMUSG00000112404, Ldah, ENSMUSG00000112694, Gdf7, Hs1bp3, Gm48075, BC106175, Sdc1, ENSMUSG00000096940, Gm47391, Matn3, Wdr35, Ttc32, 9530020I12Rik, Msgn1, Smc6, Gen1, Cyria, ENSMUSG00000098314, Platr19, ENSMUSG00000097627, Mycn,
Gm48209, Gm35298, Gm19084, Trib2, ENSMUSG00000097580, Gm48607, Lpin1, Gm36495, Rock2, Slc66a3, Cimip5, Pdia6, Odc1, Gm22748, Hpcal1, ENSMUSG00000069755, 3110053B16Rik, Asap2, Gm20535, Cpsf3, ENSMUSG00000062352, Adam17, Gm49586, Ywhaq, Gm4419,
Taf1b, Grhl1, Klf11, Cys1, Rrm2, Gm26211, Gm48897, ENSMUSG00000113774, Id2, Gm17746, Rnf144a, Mir6538, Cmpk2, Gm4166, Colec11, Myt1l, Pxdn, Gm15691, Sntg2, Tmem18, Dld, Cbll1, Gm29541, Slc26a4, Dus4l,
Cog5, Gm25913, Hbp1, Prkar2b, 5430401H09Rik, Ccdc71l, Nampt, Gm47948, Sypl1, 4933406C10Rik, ENSMUSG00000092931, Atxn7l1, Efcab10, Atxn7l1os2, Polr1f, Snx13, Bzw2, Ankmy2, Crppa, ENSMUSG00000091007, ENSMUSG00000114135, 4930428E07Rik, Etv1, Arl4a, Arl4aos

Transcription factor: Plagl1 (pleiomorphic adenoma gene-like 1)
